Organism: Homo sapiens
Source: Human Protein Atlas

Genes (388):
- KCNJ10: (cancer enhanced, 2.0 nTPM)
- CADM4: (cancer enhanced, 123.8 nTPM)
- HLA-DRA (major histocompatibility complex, class II, DR alpha): (group enriched, 86.9 nTPM)
- ATP6V0D2: (cancer enhanced, 5.3 nTPM)
- IL16: (group enriched, 15.3 nTPM)
- KAT2B: (cancer enhanced, 35.4 nTPM)
- PLA1A (phospholipase A1 member A): (cancer enhanced, 34.7 nTPM)
- TNFRSF19: (cancer enhanced, 48.0 nTPM)
- LYST: (cancer enhanced, 53.4 nTPM)
- FMN2 (formin 2): (cancer enhanced, 20.6 nTPM)
- BAIAP2L2: (cancer enhanced, 53.7 nTPM)
- GAL3ST4: (cancer enhanced, 9.5 nTPM)
- IL13RA2: (cancer enhanced, 80.6 nTPM)
- EN2: (cancer enhanced, 12.7 nTPM)
- LAMA1: (cancer enhanced, 34.9 nTPM)
- SGK1: (cancer enhanced, 215.3 nTPM)
- TIMP3: (cancer enhanced, 604.6 nTPM)
- ART3: (group enriched, 17.6 nTPM)
- P2RX6: (cancer enhanced, 5.3 nTPM)
- AEBP1: (cancer enhanced, 76.4 nTPM)
- SPRR2D (small proline rich protein 2D): (cancer enhanced, 31.6 nTPM)
- SLC6A15: (cancer enhanced, 33.3 nTPM)
- BIRC7: (cancer enriched, 79.9 nTPM)
- ST6GALNAC2: (cancer enhanced, 29.4 nTPM)
- PCDHGA12: (cancer enhanced, 5.7 nTPM)
- MMP16: (cancer enhanced, 11.0 nTPM)
- FABP7: (cancer enhanced, 60.5 nTPM)
- LRRC4B (leucine rich repeat containing 4B): (group enriched, 6.7 nTPM)
- CYGB: (group enriched, 110.9 nTPM)
- C1QTNF3: (cancer enhanced, 12.0 nTPM)
- OCA2: (cancer enriched, 24.6 nTPM)
- FRG2: (group enriched, 4.0 nTPM)
- PRAME: (cancer enhanced, 136.9 nTPM)
- PKLR: (cancer enhanced, 2.9 nTPM)
- MGAM: (cancer enhanced, 4.3 nTPM)
- ADAMTS4: (cancer enhanced, 5.6 nTPM)
- SGCD: (cancer enhanced, 11.2 nTPM)
- IER3: (cancer enhanced, 30.5 nTPM)
- TBC1D16: (cancer enriched, 234.2 nTPM)
- EGFL8: (cancer enriched, 10.1 nTPM)
- DAAM2 (dishevelled associated activator of morphogenesis 2): (cancer enriched, 66.7 nTPM)
- GPM6B: (group enriched, 77.9 nTPM)
- RLBP1: (group enriched, 9.4 nTPM)
- TMEM229B (transmembrane protein 229B): (cancer enhanced, 19.3 nTPM)
- MAFF: (cancer enhanced, 80.1 nTPM)
- LOXL4: (cancer enriched, 160.0 nTPM)
- PKNOX2: (group enriched, 11.0 nTPM)
- IGSF11: (group enriched, 17.6 nTPM)
- CCN3: (cancer enhanced, 67.9 nTPM)
- VGF: (cancer enhanced, 234.3 nTPM)
- RNF125: (cancer enhanced, 9.6 nTPM)
- FMOD: (group enriched, 19.0 nTPM)
- COL15A1: (cancer enhanced, 14.8 nTPM)
- ASB9: (cancer enhanced, 19.9 nTPM)
- ENSG00000258881: (cancer enhanced, 2.9 nTPM)
- SLC45A2: (cancer enriched, 163.1 nTPM)
- MGAM2: (cancer enhanced, 5.6 nTPM)
- PAEP (progestagen associated endometrial protein): (group enriched, 32.2 nTPM)
- OLIG2: (cancer enhanced, 5.6 nTPM)
- SOX5: (cancer enhanced, 14.5 nTPM)
- IL1RAPL1: (cancer enriched, 7.7 nTPM)
- SPESP1: (cancer enhanced, 11.0 nTPM)
- IL24 (interleukin 24): (cancer enriched, 86.0 nTPM)
- RNASE1 (ribonuclease A family member 1, pancreatic): (cancer enhanced, 60.1 nTPM)
- PLXNB3: (cancer enhanced, 52.1 nTPM)
- TAFA3: (group enriched, 4.5 nTPM)
- SCML4: (cancer enhanced, 8.6 nTPM)
- LHFPL3: (cancer enhanced, 1.0 nTPM)
- MEGF10: (group enriched, 6.9 nTPM)
- SLC7A4: (cancer enhanced, 3.6 nTPM)
- ITIH6: (cancer enriched, 11.3 nTPM)
- ZNF697: (cancer enhanced, 30.0 nTPM)
- SERPINA3 (serpin family A member 3): (cancer enhanced, 409.0 nTPM)
- SLC17A6: (cancer enhanced, 1.1 nTPM)
- LYPD1: (cancer enhanced, 51.7 nTPM)
- IFFO1 (intermediate filament family orphan 1): (cancer enhanced, 10.8 nTPM)
- APOD: (group enriched, 170.8 nTPM)
- PLP1: (cancer enriched, 239.8 nTPM)
- SDC3: (cancer enhanced, 203.7 nTPM)
- TMPRSS5: (cancer enhanced, 4.4 nTPM)
- ST3GAL6 (ST3 beta-galactoside alpha-2,3-sialyltransferase 6): (group enriched, 37.0 nTPM)
- SOX8: (group enriched, 8.1 nTPM)
- KIF6: (cancer enriched, 9.6 nTPM)
- P2RX7: (cancer enhanced, 12.8 nTPM)
- HLA-DQB1: (cancer enhanced, 45.4 nTPM)
- SASH1: (cancer enhanced, 40.7 nTPM)
- SOX6: (cancer enhanced, 7.6 nTPM)
- STK32B: (cancer enhanced, 22.2 nTPM)
- ANO4: (cancer enhanced, 4.8 nTPM)
- NSG1: (cancer enhanced, 48.7 nTPM)
- PTPRZ1: (cancer enhanced, 27.8 nTPM)
- GRIK2: (cancer enhanced, 8.4 nTPM)
- STK32A: (cancer enhanced, 9.6 nTPM)
- NELL1: (cancer enhanced, 8.1 nTPM)
- MC1R: (cancer enhanced, 49.6 nTPM)
- ITGB3: (cancer enhanced, 125.1 nTPM)
- PRSS33: (cancer enhanced, 4.9 nTPM)
- MLIP: (cancer enhanced, 10.3 nTPM)
- GIPC3: (cancer enhanced, 3.5 nTPM)
- TPBGL (trophoblast glycoprotein like): (group enriched, 2.3 nTPM)
- MFSD12 (major facilitator superfamily domain containing 12): (group enriched, 635.4 nTPM)
- VCY: (cancer enriched, 17.2 nTPM)
- MAT1A: (cancer enhanced, 7.2 nTPM)
- GREB1: (cancer enhanced, 32.2 nTPM)
- CFAP61: (cancer enhanced, 5.0 nTPM)
- PMP2: (cancer enhanced, 15.5 nTPM)
- MITF: (cancer enriched, 152.5 nTPM)
- COL5A3: (cancer enhanced, 7.1 nTPM)
- PLEKHA4: (cancer enhanced, 35.4 nTPM)
- IL12RB2: (cancer enhanced, 5.2 nTPM)
- SH3TC2: (cancer enhanced, 4.9 nTPM)
- CTLA4: (cancer enhanced, 5.6 nTPM)
- LAMA4: (cancer enhanced, 113.3 nTPM)
- LRP2: (cancer enhanced, 7.3 nTPM)
- HSD3B2: (cancer enriched, 9.2 nTPM)
- FGFBP2: (group enriched, 19.0 nTPM)
- PLAT: (cancer enhanced, 246.4 nTPM)
- SYNM: (cancer enhanced, 75.0 nTPM)
- AP1S2: (cancer enhanced, 184.4 nTPM)
- ABCB5: (cancer enriched, 39.2 nTPM)
- ST6GALNAC3 (ST6 N-acetylgalactosaminide alpha-2,6-sialyltransferase 3): (group enriched, 12.1 nTPM)
- KLF9: (cancer enhanced, 34.1 nTPM)
- PFKFB4: (cancer enhanced, 60.4 nTPM)
- DUSP15: (cancer enhanced, 7.4 nTPM)
- BACE2: (cancer enhanced, 55.9 nTPM)
- S100A1: (cancer enhanced, 729.5 nTPM)
- ADCY1: (cancer enhanced, 26.1 nTPM)
- DCSTAMP: (cancer enhanced, 1.6 nTPM)
- ROPN1: (cancer enriched, 20.2 nTPM)
- TRPV2: (cancer enhanced, 81.4 nTPM)
- SPRY4 (sprouty RTK signaling antagonist 4): (cancer enhanced, 70.1 nTPM)
- SNX10: (cancer enhanced, 81.2 nTPM)
- MRGPRX3: (cancer enriched, 11.9 nTPM)
- VCX2: (cancer enriched, 5.9 nTPM)
- SEPTIN4: (cancer enhanced, 12.2 nTPM)
- TBC1D7: (cancer enhanced, 204.0 nTPM)
- TAC1 (tachykinin precursor 1): (cancer enriched, 8.5 nTPM)
- GJA3 (gap junction protein alpha 3): (cancer enhanced, 5.7 nTPM)
- SHC4: (group enriched, 17.2 nTPM)
- SLC6A17: (cancer enhanced, 6.9 nTPM)
- DIPK1C: (group enriched, 3.5 nTPM)
- TRIM51: (cancer enriched, 11.0 nTPM)
- HTR2B: (group enriched, 13.6 nTPM)
- CPA2: (cancer enhanced, 2.2 nTPM)
- SEMA3B: (cancer enhanced, 82.3 nTPM)
- RENBP: (group enriched, 59.5 nTPM)
- PDZRN3: (cancer enhanced, 17.9 nTPM)
- ANKRD30B: (group enriched, 1.9 nTPM)
- TNFRSF14 (TNF receptor superfamily member 14): (cancer enhanced, 17.5 nTPM)
- GNG2: (cancer enhanced, 53.0 nTPM)
- TMTC2: (cancer enhanced, 27.8 nTPM)
- TAMALIN: (cancer enhanced, 18.1 nTPM)
- TEKTIP1: (cancer enriched, 150.5 nTPM)
- ACP5: (cancer enriched, 80.1 nTPM)
- LZTS1: (cancer enhanced, 58.1 nTPM)
- SOX10: (cancer enriched, 313.1 nTPM)
- IDI2: (cancer enhanced, 1.0 nTPM)
- EDNRB: (group enriched, 130.7 nTPM)
- ETV5 (ETS variant transcription factor 5): (cancer enhanced, 100.7 nTPM)
- EPHA3: (cancer enhanced, 12.8 nTPM)
- ACKR1: (group enriched, 2.2 nTPM)
- DNAH9: (group enriched, 1.9 nTPM)
- ZNF280A: (cancer enhanced, 1.1 nTPM)
- ABCB4: (cancer enhanced, 9.0 nTPM)
- PDK4: (cancer enhanced, 17.8 nTPM)
- CITED1: (group enriched, 32.2 nTPM)
- MYO5A: (cancer enhanced, 61.5 nTPM)
- TYRP1: (cancer enriched, 576.9 nTPM)
- GHR: (cancer enhanced, 6.9 nTPM)
- MCOLN3: (cancer enhanced, 12.1 nTPM)
- OPRD1: (cancer enhanced, 4.4 nTPM)
- TUBA8: (cancer enhanced, 10.2 nTPM)
- NR4A3: (group enriched, 12.9 nTPM)
- LGI3: (cancer enriched, 13.5 nTPM)
- MDGA2 (MAM domain containing glycosylphosphatidylinositol anchor 2): (cancer enhanced, 2.2 nTPM)
- TP53TG3: (cancer enhanced, 1.3 nTPM)
- HEY1: (cancer enhanced, 35.0 nTPM)
- RNF144A: (cancer enhanced, 30.3 nTPM)
- TMEM171: (cancer enhanced, 26.1 nTPM)
- ITGA9: (cancer enhanced, 10.3 nTPM)
- PNLIPRP3: (group enriched, 2.3 nTPM)
- TRIM63: (cancer enriched, 36.2 nTPM)
- SLC16A6: (cancer enriched, 114.0 nTPM)
- CD74: (group enriched, 961.7 nTPM)
- CT55: (cancer enhanced, 7.1 nTPM)
- CD200: (cancer enhanced, 31.2 nTPM)
- GLUD2: (cancer enhanced, 3.7 nTPM)
- GPNMB: (cancer enriched, 692.4 nTPM)
- ZC3H11B: (cancer enhanced, 1.4 nTPM)
- TMEM255A: (cancer enhanced, 11.7 nTPM)
- REM1: (cancer enriched, 3.5 nTPM)
- CMTM5: (cancer enhanced, 3.5 nTPM)
- C10orf90: (cancer enriched, 28.3 nTPM)
- CDK2: (cancer enhanced, 288.4 nTPM)
- DCT: (cancer enriched, 361.4 nTPM)
- VCY1B: (group enriched, 29.9 nTPM)
- CPN1: (cancer enriched, 35.3 nTPM)
- SEMA5A: (cancer enhanced, 21.8 nTPM)
- GAGE13: (cancer enhanced, 137.4 nTPM)
- A2M: (cancer enhanced, 72.1 nTPM)
- ST8SIA5: (cancer enhanced, 7.7 nTPM)
- RHOJ: (cancer enhanced, 33.3 nTPM)
- GPR143: (cancer enriched, 74.2 nTPM)
- NRP2: (cancer enhanced, 122.1 nTPM)
- MAGEC2: (cancer enhanced, 60.2 nTPM)
- NRG3: (cancer enhanced, 2.9 nTPM)
- CA8: (cancer enhanced, 9.1 nTPM)
- SLC5A4: (cancer enriched, 35.4 nTPM)
- PLOD3: (cancer enhanced, 375.9 nTPM)
- ARNT2: (cancer enhanced, 26.1 nTPM)
- UBAP1L: (cancer enriched, 10.4 nTPM)
- FAM216B: (cancer enriched, 1.6 nTPM)
- LRGUK: (cancer enhanced, 2.7 nTPM)
- POU3F2: (cancer enhanced, 12.5 nTPM)
- LOXL3: (cancer enhanced, 164.6 nTPM)
- EXTL1: (group enriched, 25.6 nTPM)
- HTN1: (cancer enriched, 2.3 nTPM)
- TMEM272: (cancer enhanced, 1.6 nTPM)
- DLL3: (cancer enhanced, 27.5 nTPM)
- MRGPRX4: (cancer enriched, 2.7 nTPM)
- C3orf70: (cancer enhanced, 3.0 nTPM)
- IRX6: (cancer enhanced, 4.3 nTPM)
- PTCRA: (group enriched, 4.0 nTPM)
- ENSG00000285526: (cancer enhanced, 4.4 nTPM)
- CTSK: (cancer enriched, 65.3 nTPM)
- HRH2: (cancer enhanced, 3.7 nTPM)
- GDF15: (cancer enhanced, 1117.4 nTPM)
- KCNN2: (cancer enhanced, 8.3 nTPM)
- MCF2L: (cancer enhanced, 35.9 nTPM)
- SPATS1 (spermatogenesis associated serine rich 1): (group enriched, 6.8 nTPM)
- SHROOM4: (cancer enhanced, 4.6 nTPM)
- TP53TG3D: (cancer enhanced, 1.4 nTPM)
- TTYH2: (cancer enhanced, 31.1 nTPM)
- HLA-DRB1: (cancer enhanced, 100.3 nTPM)
- PPARGC1A: (cancer enhanced, 12.7 nTPM)
- COL9A3: (cancer enhanced, 154.3 nTPM)
- HLA-DQA1: (cancer enhanced, 49.0 nTPM)
- SRPX: (cancer enhanced, 188.4 nTPM)
- EGR3: (cancer enhanced, 12.3 nTPM)
- HLA-DPA1: (cancer enhanced, 120.3 nTPM)
- TNC (tenascin C): (cancer enhanced, 378.1 nTPM)
- CTXND1: (group enriched, 3.1 nTPM)
- RXRG: (cancer enriched, 29.7 nTPM)
- DUSP4: (cancer enhanced, 149.2 nTPM)
- NGFR: (cancer enhanced, 133.4 nTPM)
- WFDC1: (cancer enriched, 74.4 nTPM)
- CD96: (cancer enhanced, 14.7 nTPM)
- CDH19 (cadherin 19): (group enriched, 12.4 nTPM)
- S100B: (cancer enriched, 980.5 nTPM)
- SLC27A3: (cancer enriched, 20.9 nTPM)
- GPR137B: (cancer enhanced, 69.0 nTPM)
- ST3GAL5: (cancer enhanced, 28.1 nTPM)
- FMN1: (cancer enriched, 45.6 nTPM)
- CA14: (group enriched, 20.9 nTPM)
- ATOX1: (cancer enhanced, 986.8 nTPM)
- ASB4 (ankyrin repeat and SOCS box containing 4): (cancer enhanced, 9.4 nTPM)
- PROS1: (cancer enhanced, 46.7 nTPM)
- PLXNC1 (plexin C1): (cancer enhanced, 21.8 nTPM)
- SFTPC: (group enriched, 1.3 nTPM)
- SLC24A4: (group enriched, 1.8 nTPM)
- ZEB2: (cancer enhanced, 69.9 nTPM)
- ALX1 (ALX homeobox 1): (cancer enhanced, 19.3 nTPM)
- SH2D7 (SH2 domain containing 7): (cancer enhanced, 1.9 nTPM)
- FAM167B: (cancer enriched, 47.4 nTPM)
- SERPINE2: (cancer enriched, 2214.3 nTPM)
- ROPN1B: (cancer enriched, 29.4 nTPM)
- FAM178B (family with sequence similarity 178 member B): (cancer enhanced, 10.5 nTPM)
- RCAN1 (regulator of calcineurin 1): (cancer enhanced, 195.7 nTPM)
- GOLGA7B: (cancer enhanced, 10.4 nTPM)
- SLC38A8: (cancer enhanced, 1.0 nTPM)
- FXYD7: (cancer enhanced, 5.4 nTPM)
- PMEL: (cancer enriched, 3389.1 nTPM)
- TMEM204: (cancer enhanced, 7.2 nTPM)
- PABPC5: (cancer enhanced, 1.5 nTPM)
- CHL1: (group enriched, 30.5 nTPM)
- HMCN1: (cancer enhanced, 50.9 nTPM)
- MOXD1: (cancer enhanced, 61.1 nTPM)
- QPCT: (group enriched, 291.9 nTPM)
- MELTF: (cancer enhanced, 190.5 nTPM)
- ITIH5 (inter-alpha-trypsin inhibitor heavy chain 5): (group enriched, 68.8 nTPM)
- STXBP1: (cancer enhanced, 120.7 nTPM)
- MBP: (cancer enriched, 227.0 nTPM)
- ATP6V0A4: (cancer enhanced, 8.2 nTPM)
- ITPKB (inositol-trisphosphate 3-kinase B): (cancer enhanced, 44.9 nTPM)
- DNAI3: (cancer enhanced, 3.3 nTPM)
- SLC43A3: (cancer enhanced, 220.6 nTPM)
- NPPC: (cancer enhanced, 9.6 nTPM)
- UCN2: (cancer enriched, 119.2 nTPM)
- MPZ: (group enriched, 61.4 nTPM)
- ACAN: (group enriched, 8.0 nTPM)
- ECM1: (cancer enhanced, 178.2 nTPM)
- CHST6 (carbohydrate sulfotransferase 6): (cancer enhanced, 6.8 nTPM)
- SLC35F1 (solute carrier family 35 member F1): (cancer enhanced, 6.0 nTPM)
- PMP22: (group enriched, 209.0 nTPM)
- BIN3: (cancer enhanced, 84.1 nTPM)
- ENSG00000198211: (cancer enhanced, 1.9 nTPM)
- ST3GAL4: (cancer enriched, 242.2 nTPM)
- MCAM: (cancer enhanced, 283.7 nTPM)
- FGL2: (group enriched, 13.7 nTPM)
- RAB27A: (cancer enhanced, 102.5 nTPM)
- TRPV4: (cancer enhanced, 10.6 nTPM)
- PHACTR1: (cancer enhanced, 74.1 nTPM)
- NAT16: (cancer enhanced, 4.2 nTPM)
- CTHRC1: (cancer enhanced, 166.9 nTPM)
- LRMDA: (cancer enhanced, 22.7 nTPM)
- ENSG00000288637: (cancer enhanced, 4.2 nTPM)
- PRDM7: (cancer enriched, 2.4 nTPM)
- IHO1: (cancer enhanced, 1.5 nTPM)
- MMP8: (cancer enriched, 47.1 nTPM)
- CNDP1: (cancer enhanced, 1.1 nTPM)
- ENSG00000251569: (cancer enhanced, 1.2 nTPM)
- MLANA: (cancer enriched, 399.2 nTPM)
- FLT1: (cancer enhanced, 15.1 nTPM)
- COL19A1 (collagen type XIX alpha 1 chain): (cancer enhanced, 10.4 nTPM)
- SLC1A4: (cancer enhanced, 116.0 nTPM)
- GNG7: (group enriched, 9.6 nTPM)
- SLITRK2: (cancer enhanced, 1.6 nTPM)
- MIA (MIA SH3 domain containing): (cancer enriched, 473.9 nTPM)
- TBX2: (group enriched, 47.4 nTPM)
- CRTAC1 (cartilage acidic protein 1): (cancer enhanced, 4.9 nTPM)
- HLA-DPB1: (group enriched, 3.7 nTPM)
- ENTHD1 (ENTH domain containing 1): (cancer enhanced, 3.4 nTPM)
- CSPG4: (cancer enhanced, 73.0 nTPM)
- CADM3: (cancer enhanced, 20.6 nTPM)
- FAM9B: (group enriched, 6.1 nTPM)
- RAB38: (cancer enhanced, 120.0 nTPM)
- ITGA7: (cancer enhanced, 22.5 nTPM)
- GMPR: (cancer enhanced, 57.1 nTPM)
- GAS7: (cancer enhanced, 129.9 nTPM)
- SORCS1: (cancer enhanced, 10.6 nTPM)
- ADCY2: (cancer enhanced, 5.0 nTPM)
- BMX (BMX non-receptor tyrosine kinase): (group enriched, 1.7 nTPM)
- GAGE12B: (cancer enhanced, 179.6 nTPM)
- GDNF: (cancer enhanced, 20.0 nTPM)
- APOLD1: (cancer enriched, 43.6 nTPM)
- BCL2A1: (group enriched, 99.8 nTPM)
- NPAS1: (cancer enhanced, 13.5 nTPM)
- NLGN1: (cancer enhanced, 12.1 nTPM)
- GJB1: (cancer enhanced, 83.8 nTPM)
- RDH8: (cancer enhanced, 1.0 nTPM)
- TRIM2: (cancer enhanced, 46.1 nTPM)
- NFATC2: (cancer enhanced, 42.8 nTPM)
- STEAP1B: (cancer enhanced, 30.8 nTPM)
- KIAA1755: (group enriched, 25.2 nTPM)
- SLC24A5: (cancer enriched, 98.8 nTPM)
- NOX5: (cancer enhanced, 1.0 nTPM)
- MMP17: (cancer enriched, 61.3 nTPM)
- CAPN3: (cancer enriched, 228.7 nTPM)
- ITGA10 (integrin subunit alpha 10): (group enriched, 5.9 nTPM)
- PAX3: (cancer enhanced, 23.0 nTPM)
- PASD1 (PAS domain containing repressor 1): (cancer enhanced, 5.8 nTPM)
- SNCA: (cancer enhanced, 309.1 nTPM)
- LRRK2: (cancer enhanced, 3.4 nTPM)
- FOXD3: (group enriched, 11.0 nTPM)
- BEST1: (cancer enriched, 18.3 nTPM)
- SCRG1: (cancer enhanced, 2.2 nTPM)
- ST8SIA1: (group enriched, 10.6 nTPM)
- TRPM8: (group enriched, 15.8 nTPM)
- INPP5F: (group enriched, 74.7 nTPM)
- ASAH1: (cancer enhanced, 270.7 nTPM)
- TYR (tyrosinase): (cancer enriched, 268.0 nTPM)
- THBS2: (cancer enhanced, 156.5 nTPM)
- TSPAN10: (cancer enriched, 28.3 nTPM)
- FAM78B: (cancer enhanced, 4.4 nTPM)
- TRIB2: (cancer enhanced, 129.9 nTPM)
- NMRK2: (group enriched, 3.9 nTPM)
- SCUBE2: (group enriched, 7.3 nTPM)
- GYPC: (cancer enhanced, 319.3 nTPM)
- VXN: (cancer enhanced, 5.9 nTPM)
- KRTAP19-1: (cancer enriched, 15.2 nTPM)
- HLA-DRB5: (cancer enhanced, 63.3 nTPM)
- PAGE1: (cancer enhanced, 19.6 nTPM)
- CYP27A1: (cancer enhanced, 65.6 nTPM)
- TRPM1: (cancer enriched, 38.0 nTPM)
- LGI4: (cancer enhanced, 3.7 nTPM)
- RNF175 (ring finger protein 175): (cancer enhanced, 3.9 nTPM)
- MUC7: (cancer enriched, 1.4 nTPM)
- LOC647264: (group enriched, 1.5 nTPM)
- MAG: (cancer enriched, 7.6 nTPM)
- PLN: (cancer enriched, 4.9 nTPM)
- COL11A2 (collagen type XI alpha 2 chain): (group enriched, 1.7 nTPM)
- PRR4: (cancer enriched, 5.0 nTPM)
- SLAMF9: (cancer enriched, 8.1 nTPM)
- TMEM163: (cancer enhanced, 16.3 nTPM)
- CYP7B1: (cancer enhanced, 2.7 nTPM)
- MYOZ2: (cancer enhanced, 2.7 nTPM)
- COL9A1: (group enriched, 1.1 nTPM)
- TUBB4A (tubulin beta 4A class IVa): (cancer enhanced, 55.0 nTPM)

Gene class: Elevated expression in skin cancer (cell line group)
